Disease: central sleep apnea
Species: Homo sapiens
Database: Rat Genome Database disease ontology annotations
Description: A sleep apnea that is characterized by a malfunction of the basic neurological controls for breathing rate and the failure to give the signal to inhale, causing the individual to miss one or more cycles of breathing.
Identifier: DOID:9220
Synonyms: central alveolar hypoventilation; central alveolar hypoventilations; Central Alveolar Hypoventilation Syndrome; Central Apnea; central apneas; Central Sleep Apneas
Parent terms: is a sleep apnea
Child terms with annotated genes: congenital central hypoventilation syndrome (8)
Evidence codes: IAGP association of genotype and phenotype; IEP expression pattern; ISO sequence orthology

Genes annotated directly (25):
- ACTB (actin beta): IAGP from ClinVar PMID:25741868
- AFF3 (ALF transcription elongation factor 3): IAGP from ClinVar PMID:25741868
- ARHGEF9 (Cdc42 guanine nucleotide exchange factor 9): IAGP from ClinVar PMID:28492532
- COX20 (cytochrome c oxidase assembly factor COX20): IAGP from ClinVar PMID:25741868
- EIF5A (eukaryotic translation initiation factor 5A): IAGP from ClinVar
- F11 (coagulation factor XI): IAGP from ClinVar PMID:15026311
- INO80 (INO80 complex ATPase subunit): IAGP from ClinVar PMID:25741868
- LAS1L (LAS1 like ribosome biogenesis factor): IAGP from ClinVar
- MAGEL2 (MAGE family member L2): IAGP from ClinVar PMID:25473036
- MECP2 (methyl-CpG binding protein 2): IAGP from ClinVar PMID:32581362
- MEGF10 (multiple EGF like domains 10): IAGP from ClinVar PMID:25741868
- METTL23 (methyltransferase 23, arginine): IAGP from ClinVar; IAGP from ClinVar PMID:25741868
- MT-ND5 (mitochondrially encoded NADH dehydrogenase 5): IAGP from ClinVar PMID:18977334
- MTOR (mechanistic target of rapamycin kinase): IAGP from ClinVar PMID:27279227
- NALCN (sodium leak channel, non-selective): IAGP from ClinVar PMID:25741868
- NOS3 (nitric oxide synthase 3): IEP PMID:16806535
- PHIP (PHIP subunit of CUL4-Ring ligase complex): IAGP from ClinVar PMID:25741868
- QRICH1 (glutamine rich 1): IAGP from ClinVar PMID:25741868
- SLC35A2 (solute carrier family 35 member A2): IAGP from ClinVar PMID:25741868
- SPOP (speckle type BTB/POZ protein): IAGP from ClinVar PMID:25741868
- SURF1 (SURF1 cytochrome c oxidase assembly factor): IAGP from ClinVar PMID:28492532
- TAC1 (tachykinin precursor 1): ISO PMID:18420958
- TACR1 (tachykinin receptor 1): ISO PMID:18420958
- TBCD (tubulin folding cofactor D): IAGP from ClinVar PMID:25741868
- UNC80 (unc-80 subunit of NALCN channel complex): IAGP from ClinVar

Further genes annotated to more specific terms (8):
RET, EDN3, TLX3, MYO1H, PHOX2B, GDNF, BDNF, LBX1
